establishment or maintenance of actin cytoskeleton polarity (GO:0030950)
Danio rerio, FishEnrichr library GO Biological Process 2018

Set type: genes annotated to a Gene Ontology biological process

Genes (14):
- mapkap1 (MAPK associated protein 1)
- rhoaa (ras homolog gene family, member Aa)
- rhoab (ras homolog gene family, member Ab)
- rhoac (ras homolog gene family, member Ac)
- rhoca (ras homolog family member Ca)
- rhocb (ras homolog family member Cb)
- rhof (ras homolog family member F)
- rictora (RPTOR independent companion of MTOR, complex 2 a)
- rictorb (RPTOR independent companion of MTOR, complex 2b)
- rnd1a (Rho family GTPase 1a)
- rnd1b (Rho family GTPase 1b)
- rnd2 (Rho family GTPase 2)
- rnd3a (Rho family GTPase 3a)
- rnd3b (Rho family GTPase 3b)
